Organism: Macaca mulatta
Source: Gene Ontology annotations
Aspect: biological process
Evidence codes: IEA electronic annotation

Genes annotated directly (1):
- EPHA4 (EPH receptor A4): involved in, IEA

Further genes annotated to more specific terms (1):
SLIT2

GO term: corticospinal tract morphogenesis
Generation of a long process of a pyramidal cell, that carries efferent (outgoing) action potentials from the cell body in cerebral cortex layer V towards target cells in the gray matter of the spinal cord. This axonal process is a member of those that make up the corticospinal tract.
Identifier: GO:0021957
Synonyms: corticospinal tract axonogenesis; CST axonogenesis
Parent terms: is a central nervous system projection neuron axonogenesis
Child terms with annotated genes: corticospinal neuron axon guidance (1)
